gene expression
Mus musculus, miEAA, miRPathDB GO Biological process mature

microRNAs (10):
mmu-miR-100-3p, mmu-miR-186-5p, mmu-miR-1932, mmu-miR-206-3p, mmu-miR-3080-3p, mmu-miR-369-5p, mmu-miR-450a-5p, mmu-miR-532-5p, mmu-miR-7085-3p, mmu-miR-713
